primary ciliary dyskinesia 34
Danio rerio, Alliance of Genome Resources disease annotations

A primary ciliary dyskinesia that is characterized by autosomal recessive inheritance with childhood onset of recurrent sinopulmonary infections and male infertility and has material basis in homozygous mutation in the DNAJB13 gene on chromosome 11q13.

Identifier: DOID:0110610
Synonyms: CILD34; CILIARY DYSKINESIA, PRIMARY, 34, WITHOUT SITUS INVERSUS
Parent terms: is a primary ciliary dyskinesia
Evidence codes: IEA electronic annotation

Associated genes (1):
- dnajb13 (DnaJ heat shock protein family (Hsp40) member B13): implicated via orthology, IEA based on DNAJB13 (Hsa)
